Organism: Homo sapiens
Source: Probes & Drugs

Targets (11):
- ALDH1A1 (aldehyde dehydrogenase 1 family member A1): biochemical pActivity 4.45
- CYP1A2 (cytochrome P450 family 1 subfamily A member 2): biochemical pActivity 5.5
- CYP2C19 (cytochrome P450 family 2 subfamily C member 19): biochemical pActivity 5.05
- CYP2C9 (cytochrome P450 family 2 subfamily C member 9): biochemical pActivity 4.75
- CYP2D6 (cytochrome P450 family 2 subfamily D member 6 (gene/pseudogene)): biochemical pActivity 4.55
- CYP3A4 (cytochrome P450 family 3 subfamily A member 4): biochemical pActivity 4.5
- HPGD (15-hydroxyprostaglandin dehydrogenase): biochemical pActivity 4.8
- HTT (huntingtin): biochemical pActivity 4.65
- NPSR1 (neuropeptide S receptor 1): biochemical pActivity 4.9
- RORC (RAR related orphan receptor C): biochemical pActivity 5.9
- TGR: biochemical pActivity 4.35

Compound: WAY-325453
